GO term: sterol response element binding
Species: Bos taurus
Database: Gene Ontology annotations
Description: Binding to a sterol response element (SRE), a nonpalindromic sequence found in the promoters of genes involved in lipid metabolism.
Identifier: GO:0032810
Synonyms: SRE binding
Parent terms: is a RNA polymerase II cis-regulatory region sequence-specific DNA binding
Aspect: molecular function
Evidence codes: IEA electronic annotation

Genes annotated directly (3):
- NR1H3 (nuclear receptor subfamily 1 group H member 3): enables, IEA
- SMAD3 (SMAD family member 3): enables, IEA
- SREBF1 (sterol regulatory element binding transcription factor 1): enables, IEA
